siRNA transcription
Homo sapiens, Gene Ontology annotations

The transcription of a small interfering RNA from an RNA template.

Identifier: GO:0140745
Parent terms: is a RNA-templated transcription
Aspect: biological process
Evidence codes: IDA direct assay

Genes annotated directly (2):
- TERT (telomerase reverse transcriptase): involved in, IDA PMID:19701182
- RMRP (RNA component of mitochondrial RNA processing endoribonuclease): involved in, IDA PMID:19701182

Complexes and other annotated entities (1):
- TERT-RMRP complex: involved in, IDA PMID:19701182
